# histone H3K14 deacetylase activity, hydrolytic mechanism

Organism: Mus musculus
Source: Gene Ontology annotations
Aspect: molecular function
Evidence codes: IMP mutant phenotype

Catalysis of the reaction: histone H3 N6-acetyl-L-lysine (position 14) + H2O = histone H3 L-lysine (position 14) + acetate. This reaction represents the removal of an acetyl group from lysine at position 14 of the histone H3 protein.

Genes annotated directly (1):
- Hdac9 (histone deacetylase 9): enables, IMP PMID:21708950

Identifier: GO:0031078
Synonyms: histone deacetylase activity (H3-K14 specific); histone H3-K14 deacetylase activity
Parent terms: is a histone H3K deacetylase activity; is a histone deacetylase activity, hydrolytic mechanism
